beta-catenin-TCF complex assembly
Homo sapiens, miEAA, miRPathDB GO Biological process mature

microRNAs (13):
hsa-miR-1246 hsa-miR-193b-3p hsa-miR-196b-5p hsa-miR-200b-3p hsa-miR-200c-3p hsa-miR-34a-3p hsa-miR-34a-5p hsa-miR-34b-5p hsa-miR-34c-3p hsa-miR-429 hsa-miR-449a hsa-miR-615-3p hsa-miR-92a-3p
